microRNA set: sensory perception of mechanical stimulus
Species: Homo sapiens
Database: miEAA, miRPathDB GO Biological process mature

microRNAs (1):
hsa-miR-221-3p
